# ZNF749 (zinc finger protein 749)

Organism: Homo sapiens
Source: ChEA3 tissue library, prostate
Content: genes co-expressed with the factor in samples of this tissue

Co-expressed genes (300):
G3BP1, ZNF256, INTS2, ADNP2, ZNF304, ZBTB33, WDR36, ZUP1, ASF1A, PRELID3B, POLR3F, CDC23, PPAT, RANBP6, JADE3, ZNF92, ARPP19, KLHL11, ZNF184, TDP1, ZNF770, PHF6, ZNF286A, IPO7, SELENOI,
ANAPC1, SET, MAK16, ZBTB6, FBXW11, DCUN1D1, NKRF, TRMT10C, UTP15, POLR3B, ZNF416, EXOC5, CYP51A1, CSTF2, NUP54, ZNF17, MFAP3, CAAP1, POLR2B, MTFR1, STK26, NAA50, RBM12, OLA1, ZNF730,
API5, CAPRIN1, SMU1, ZNF845, CCT2, ULBP3, PDCD2, ZNF887P, CCNT1, ZNF805, MRPS35, HDAC2, RB1, UTP18, HAUS6, ASCC3, GRPEL2, ZW10, DPM1, KIAA1586, ACTR8, DIMT1, SMARCAD1, TCP1, PDCL,
COPS3, CSNK1G3, THAP1, MIER3, ZNF146, DDX21, ZNF132, PPA1, GEMIN5, RARS1, EIF2S1, ZNF443, NPM1, NUDCD1, GTF2E1, PANK3, AMMECR1, RINT1, NUDT21, TFRC, PALB2, FIGNL1, STARD7, GART, IPPK,
C6orf120, SMIM13, XRN2, TOMM70, FANCM, VBP1, ZNF41, ZFP1, VMA21, POLR1E, FANCB, RAD54B, INTS13, RAP2C, OPA1, TRUB1, DCPH1, NOL11, WDR75, NEDD1, C4orf46, GSK3B, TFAM, G3BP2, UBE4A,
KANSL2, XRCC5, NUS1, PRMT3, NBN, SRSF1, AP1AR, DCUN1D5, RP11-849F2.7, GDI2, CBFB, RAN, GTF2H1, HMGN1, PMS2, CPSF3, ZNF138, CCT8, COX10, CCT6A, GPAM, PSMD12, RBBP9, RIOK2, FBXO28,
CTD-2331H12.8, FASTKD5, ALG10, TCFL5, POLR1B, AL022067.1, ZNF543, FAM199X, LTV1, OSTCP1, CCNE2, PPID, PSMD10, ZNF823, SLC25A15, SOCS4, MRPL39, BROX, JPT2, PET117, MRPS30, ZNF420, AAGAB, C21orf91, CRNKL1,
AL109923.1, EIF1AX, PSMG1, MTMR1, LARS2, AGPAT5, FAF2, C1GALT1C1, VPS35, LARP4, SRPK1, PUS7, ENOPH1, ACTL6A, NANP, HSPA14, TIGD2, MMGT1, MASTL, CNOT7, HNRNPF, ARMC1, NIFK, RAET1K, EIF4A1,
SLC9A6, BBS10, SYNCRIP, BTBD10, MRPL35, HEATR1, ZNF28, CHCHD3, BRCC3, PRRG1, CTD-3138B18.4, AC006116.27, HBS1L, AGGF1, SUCLA2, STRAP, DDX6, TNPO3, DHX15, PEX3, CNOT9, TP53RK, ERCC6L, GRSF1, WDR43,
COPB1, RPAP3, IPO11, YARS2, BZW2, STYX, BBS7, IBTK, UHMK1, HNRNPH2, BAG4, RBAK, CKAP5, RNGTT, TRIAP1, CENPQ, RP11-598P20.3, ALAS1, UBTD2, CYB5B, MCTS1, GID8, ZBTB9, TTK, NIP7,
ATP6V1A, PRRC1, RRN3, C18orf54, ZNF287, UBE2G1, AFG2B, CNOT6, CCT5, RABL3, CDC25A, PCNA, PRMT9, DNA2, C2orf69, PLAA, RMND5A, VPS37A, CARNMT1, PWP1, SUV39H2, USP10, CSTF3, CTD-2583A14.10, VDAC1,
YEATS4, DLAT, DHX9, DSEL, DCK, MRPL44, KATNA1, CEP20, FAR1, CD164, KLHL18, SEC23B, TAF9B, TYW1, POFUT1, SLC39A9, HSF2, CAND1, GMPS, KDM1B, GPN3, ZNF800, C1QBP, FBXO45, DTD1
